GO0032319 regulation of rho gtpase activity
Homo sapiens, miEAA, miRWalk GO mature

microRNAs (37):
- hsa-let-7b-5p
- hsa-let-7c-5p
- hsa-let-7e-5p
- hsa-miR-1-3p
- hsa-miR-100-5p
- hsa-miR-101-3p
- hsa-miR-106b-3p
- hsa-miR-10a-5p
- hsa-miR-124-3p
- hsa-miR-125a-5p
- hsa-miR-126-3p
- hsa-miR-1260b
- hsa-miR-127-3p
- hsa-miR-129-1-3p
- hsa-miR-132-3p
- hsa-miR-138-5p
- hsa-miR-155-5p
- hsa-miR-15b-5p
- hsa-miR-183-5p
- hsa-miR-186-5p
- hsa-miR-18a-5p
- hsa-miR-192-5p
- hsa-miR-193a-3p
- hsa-miR-21-5p
- hsa-miR-215-5p
- hsa-miR-222-3p
- hsa-miR-26b-5p
- hsa-miR-30b-5p
- hsa-miR-331-3p
- hsa-miR-335-5p
- hsa-miR-339-5p
- hsa-miR-375-3p
- hsa-miR-615-3p
- hsa-miR-7-5p
- hsa-mir-877
- hsa-miR-9-5p
- hsa-miR-92a-3p
